BOD1 (Homo sapiens): relations recorded in curated interaction databases

BOD1 interacts with APP (BioGRID) [PMID 21832049]; ASH2L (BioGRID) [PMID 23508102, 33961781]; ATG4A (IntAct/BioGRID) [PMID 28514442]; ATP6V1H (IntAct) [PMID 32814053]; BAG3 (IntAct) [PMID 32814053]; BOD1L1 (BioGRID) [PMID 23508102]; BOD1L2 (IntAct/BioGRID) [PMID 26186194, 28514442, 33961781]; BPGM (IntAct/BioGRID) [PMID 28514442]; BTBD1 (IntAct/BioGRID) [PMID 28514442]; CALB1 (IntAct) [PMID 32814053]; CTSB (IntAct) [PMID 32814053]; CXXC1 (IntAct/BioGRID) [PMID 23508102, 26496610, 28514442, 33961781]; CYB5B (BioGRID) [PMID 33961781]; DCP1B (IntAct/BioGRID) [PMID 26186194, 28514442]; DPY30 (BioGRID) [PMID 23508102]; EEF1A1 (IntAct) [PMID 32814053]; FLNA (IntAct) [PMID 32814053]; FMN2 (IntAct/BioGRID) [PMID 26186194, 28514442]; GPC5 (IntAct) [PMID 32814053]; LYPD3 (IntAct/BioGRID) [PMID 26186194, 28514442, 33961781]; MAT2A (IntAct) [PMID 32814053]; MDC1 (IntAct) [PMID 29656893]; MOV10 (BioGRID) [PMID 22658674]; MSL3 (IntAct/BioGRID) [PMID 26186194, 28514442, 33961781]; NDUFS1 (IntAct) [PMID 32814053].
BOD1 interacts with NXF1 (BioGRID) [PMID 22658674]; PCSK2 (IntAct) [PMID 32814053]; PIAS4 (IntAct) [PMID 32814053]; PKM (IntAct) [PMID 32814053]; PLEKHF2 (IntAct/BioGRID) [PMID 32296183]; PLXDC2 (BioGRID) [PMID 33961781]; RBBP5 (BioGRID) [PMID 23508102, 33961781]; S100A6 (BioGRID) [PMID 33961781]; S100P (BioGRID) [PMID 33961781]; SETD1B (BioGRID) [PMID 23508102]; SPX (BioGRID) [PMID 33961781]; SYT2 (BioGRID) [PMID 33961781]; TPH1 (IntAct) [PMID 32814053]; WDR5 (IntAct/BioGRID) [PMID 23508102, 26186194, 28514442, 33961781]; WDR82 (BioGRID) [PMID 23508102]; WDTC1 (BioGRID) [PMID 33961781].
BOD1 is in a complex with ASH2L (IntAct/CORUM) [PMID 12670868, 14681455, 22266653, 23508102, 25998713, 26886794 and 1 more]; BOD1L1 (IntAct/CORUM) [PMID 12670868, 14681455, 22266653, 23508102, 25998713, 26886794 and 1 more]; CXXC1 (IntAct/CORUM) [PMID 12670868, 14681455, 22266653, 23508102, 25998713, 26886794 and 1 more]; DPY30 (IntAct/CORUM) [PMID 12670868, 14681455, 22266653, 23508102, 25998713, 26886794 and 1 more]; HCFC1 (IntAct/CORUM) [PMID 12670868, 14681455, 22266653, 23508102, 25998713, 26886794 and 1 more]; HCFC2 (IntAct/CORUM) [PMID 12670868, 14681455, 22266653, 23508102, 25998713, 26886794 and 1 more]; OGT (CORUM) [PMID 23508102]; RBBP5 (IntAct/CORUM) [PMID 12670868, 14681455, 22266653, 23508102, 25998713, 26886794 and 1 more]; SETD1B (IntAct/CORUM) [PMID 12670868, 14681455, 22266653, 23508102, 25998713, 26886794 and 1 more]; WDR5 (IntAct/CORUM) [PMID 12670868, 14681455, 22266653, 23508102, 25998713, 26886794 and 1 more]; WDR82 (IntAct/CORUM) [PMID 12670868, 14681455, 22266653, 23508102, 25998713, 26886794 and 1 more].